apeh
Homo sapiens, Harmonizome dataset GeneRIF Biological Term Annotations

acylaminoacyl-peptide hydrolase. This gene encodes the enzyme acylpeptide hydrolase, which catalyzes the hydrolysis of the terminal acetylated amino acid preferentially from small acetylated peptides. The acetyl amino acid formed by this hydrolase is further processed to acetate and a free amino acid by an aminoacylase. This gene is located within the same region of chromosome 3 (3p21) as the aminoacylase gene, and deletions at this locus are also associated with a decrease in aminoacylase activity. The acylpeptide hydrolase is a homotetrameric protein of 300 kDa with each subunit consisting of 732 amino acid residues. It can play an important role in destroying oxidatively damaged proteins in living cells. Deletions of this gene locus are found in various types of carcinomas, including small cell lung carcinoma and renal cell carcinoma. [provided by RefSeq, Jul 2008] (NCBI Entrez Gene Database, 327)

Set type: biological term
Association: gene-biological term associations from literature-supported statements describing functions of genes
Measurement: association by literature curation

Genes (5):
- APEH (acylaminoacyl-peptide hydrolase)
- CYLD (CYLD lysine 63 deubiquitinase)
- DAG1 (dystroglycan 1)
- MST1 (macrophage stimulating 1)
- USP4 (ubiquitin specific peptidase 4)
